# Ehlers-Danlos syndrome classic type 2

Organism: Rattus norvegicus
Source: Rat Genome Database disease ontology annotations
Evidence codes: ISO sequence orthology

An Ehlers-Danlos syndrome that has material basis in heterozygous mutation in the collagen alpha-2(V) gene on chromosome 2q31 and that is characterized by the absence of widened atrophic scars.

Genes annotated directly (5):
- Aebp1 (AE binding protein 1): ISO from ClinVar
- Col1a2 (collagen type I alpha 2 chain): ISO from ClinVar PMID:11288717
- Col5a1 (collagen type V alpha 1 chain): ISO from ClinVar PMID:25741868; ISO from CTD PMID:8752669
- Col5a2 (collagen type V alpha 2 chain): ISO from OMIM; ISO from ClinVar PMID:11668615
- Dnajb6 (DnaJ heat shock protein family (Hsp40) member B6): ISO from ClinVar PMID:22366786

Identifier: DOID:0080726
Synonyms: COL5A2-related condition; COL5A2-RELATED DISORDERS; EDS2; EDSCL2; EDS II; Ehlers-Danlos syndrome, mild classic type
Parent terms: is a autosomal dominant disease; is a Ehlers-Danlos syndrome
